Organism: Saccharomyces cerevisiae S288C
Source: Alliance of Genome Resources disease annotations
Evidence codes: IEA electronic annotation

Associated genes (2):
- RPS10A (40S ribosomal protein eS10 RPS10A): implicated via orthology, IEA based on RPS10 (Hsa)
- RPS10B (40S ribosomal protein eS10 RPS10B): implicated via orthology, IEA based on RPS10 (Hsa)

Disease: Diamond-Blackfan anemia 9
A Diamond-Blackfan anemia that has material basis in heterozygous mutation in the RPS10 gene on chromosome 6p21.31.
Identifier: DOID:0111884
Synonyms: DBA9; RPS10-related Diamond-Blackfan anemia
Parent terms: is a autosomal dominant disease; is a Diamond-Blackfan anemia
